Gene set: PMC6381758 F7
Species: Homo sapiens
Database: Enrichr library PFOCR Pathways 2023
Study: PMC6381758
Set type: genes read from a pathway figure of a published paper
Resource: https://pfocr.wikipathways.org/

Genes (53):
RPS6KA5, TRAF2, TGFBR2, ATF2, DUSP1, DAXX, MAPK8, MAP3K5, TP53, MAP2K4, MAP4K1, DDIT3, HSPB1, FASLG, NFATC3, HSPA1B, FAS, HSPA2, MAP2K3, MAPKAPK3, RPS6KA4, AKT3, TGFBR1, TGFB1, TNF,
HSPA8, PTPRR, PTPN7, DUSP5, JUND, MAP2K6, ELK1, HSPA1A, ELK4, MEF2C, TGFB2, DUSP3, PTPN5, AKT2, CDC25B, MAP2K7, JUN, DUSP4, MAPK9, TRADD, HSPA1L, MAPKAPK2, AKT1, MAPK10, DUSP6,
MAX, NFATC1, TGFB3
